Relations of Homo sapiens BAGE in curated interaction databases, through Pathway Commons

BAGE interacts with HNRNPL (BioGRID) [PMID 28611215]; KAT5 (IntAct) [PMID 32814053]; LMO3 (IntAct) [PMID 32814053]; PRKCA (IntAct) [PMID 32814053]; SETDB1 (IntAct) [PMID 32814053]; YWHAG (IntAct) [PMID 32814053].